Etoposide Metabolism Pathway
Mus musculus, PathWhiz, Enrichment Map gene sets

Identifier: PW000577
Note: members projected from human orthologs

Genes (18):
Abcb1a, Abcc3, Cyp3a16, Dnajb11, Erp29, Hspa5, Hyou1, Mpo, Pdia2, Pdia4, Pdia6, Ppib, Ptgs1, Ptgs2, Sdf2l1, Top2a, Top2b, Ugt1a1
